Organism: Homo sapiens
Source: BloodGen3 blood transcription modules
Method: co-expression across 16 blood transcriptome conditions

Genes (27):
- ACSL3 (acyl-CoA synthetase long chain family member 3)
- ATG12 (autophagy related 12)
- BTG1 (BTG anti-proliferation factor 1)
- CCNK (cyclin K)
- CCP110 (centriolar coiled-coil protein 110)
- CEP135 (centrosomal protein 135)
- DDX5 (DEAD-box helicase 5)
- KLHL6 (kelch like family member 6)
- LOC146517
- LOC653381
- HS.445036
- HS.576106
- MAP3K7 (mitogen-activated protein kinase kinase kinase 7)
- METTL25 (methyltransferase like 25)
- OVGP1 (oviductal glycoprotein 1)
- PPP3CB (protein phosphatase 3 catalytic subunit beta)
- PRMT2 (protein arginine methyltransferase 2)
- PSME3IP1 (proteasome activator subunit 3 interacting protein 1)
- RCOR3 (REST corepressor 3)
- SON (SON DNA and RNA binding protein)
- TIAL1 (TIA1 cytotoxic granule associated RNA binding protein like 1)
- UBL3 (ubiquitin like 3)
- VPS41 (VPS41 subunit of HOPS complex)
- YPEL2 (yippee like 2)
- ZHX2 (zinc fingers and homeoboxes 2)
- ZNF564 (zinc finger protein 564)
- ZZEF1 (zinc finger ZZ-type and EF-hand domain containing 1)

Module: M15.49 Cell death
Module aggregate: A4
